# 1-(4-iodo-2,5-dimethoxyphenyl)propan-2-amine

Organism: Homo sapiens
Source: DSigDB
Evidence: PubChem bioassay activity

Targets (5):
- HTR1E (5-hydroxytryptamine receptor 1E)
- HTR1F (5-hydroxytryptamine receptor 1F)
- HTR2C (5-hydroxytryptamine receptor 2C)
- HTR2A (5-hydroxytryptamine receptor 2A)
- HTR2B (5-hydroxytryptamine receptor 2B)
